Organism: Mus musculus
Source: miEAA, miRWalk GO mature

microRNAs (18):
- mmu-miR-125b-5p
- mmu-miR-136-5p
- mmu-miR-149-5p
- mmu-miR-17-5p
- mmu-miR-181a-5p
- mmu-miR-221-3p
- mmu-miR-222-3p
- mmu-miR-29a-3p
- mmu-miR-29b-3p
- mmu-miR-301b-3p
- mmu-miR-31-5p
- mmu-miR-324-5p
- mmu-miR-326-3p
- mmu-miR-335-5p
- mmu-miR-466h-5p
- mmu-miR-494-3p
- mmu-miR-541-5p
- mmu-miR-758-3p

microRNA set: GO0048565 digestive tract development
